Compounds and their targets, DrugCentral
Organism: Streptococcus pneumoniae serotype 4 (strain ATCC BAA-334 / TIGR4)

gatifloxacin: DNA gyrase (gyrB|gyrA; inhibitor; mechanism of action; enzyme)
gatifloxacin: DNA topoisomerase 4 (parC|parE; inhibitor; mechanism of action; enzyme)
gemifloxacin: DNA topoisomerase 4 subunit A (parC; inhibitor; mechanism of action; enzyme)
grepafloxacin: DNA gyrase (gyrB|gyrA; inhibitor; mechanism of action; enzyme)
grepafloxacin: DNA topoisomerase 4 (parC|parE; inhibitor; mechanism of action; enzyme)
levofloxacin: DNA gyrase (gyrB|gyrA; inhibitor; mechanism of action; enzyme)
levofloxacin: DNA topoisomerase 4 (parC|parE; inhibitor; mechanism of action; enzyme)
novobiocin: DNA gyrase subunit B (gyrB; pIC50 7.43; enzyme)
sitafloxacin: DNA topoisomerase 4 subunit A (parC; enzyme)
trimethoprim: Dihydrofolate reductase (dhfR; pIC50 4.38; enzyme)
